Relations of Homo sapiens CELF4 in MSigDB transcription factor motif sets, through Pathway Commons

CELF4 has its expression controlled by CEBPA; CEBPD; CUX1; E2F1; EGR1; EGR2; EGR3; FOXA1; FOXA2; FOXC1; FOXD3; FOXI1; FOXJ1; FOXJ2; FOXL1; FOXM1; GATA1; GATA4; GATA6; GFI1; GTF2A1; GTF2A2; HNF1A; IRF7; LEF1.
CELF4 has its expression controlled by MAX; MAZ; MEF2A; MTF1; MYC; MYOD1; ONECUT1; PAX2; PAX4; PBX1; PDX1; PITX2; POU2F1; RREB1; RUNX2; SP1; STAT5A; STAT6; TBP; TCF3; TFAP4; ZBTB14; ZEB1.